cytoskeleton
Drosophila melanogaster, FlyBase phenotype annotations (phenotypic class, or the anatomical structure affected)

Genes whose perturbation gives this phenotype (9):
- arm (armadillo): arm<4> (somatic clone) PMID:16129787; arm<4> PMID:8269848
- CG7483 (uncharacterized protein): CG7483<19> (germ-line clone) PMID:14973490
- cno (canoe): cno<R2> (embryonic stage) PMID:37163320
- dia (diaphanous): dia<5> (embryonic stage, germline clone) PMID:10751177
- Hem (HEM-protein): Hem<unspecified> PMID:10766742; Hem<C3-20> PMID:10766742; Hem<C3-20> (dorsal) PMID:10766742
- Nct (Nicastrin): Nct<agro> (somatic clone) PMID:11782316
- Pkn (Protein kinase N): Pkn<1T> (germline clone) PMID:25131196; Pkn<2T> (germline clone) PMID:25131196
- Psn (Presenilin): Psn<C1> (somatic clone) PMID:11782316
- Syx1A (Syntaxin 1A): Syx1A<L266> (embryonic stage, germline clone) PMID:9265652
